# PMID29671355-Compound-56

Organism: Homo sapiens
Source: DGIdb

Targets (8):
- HDAC1 (histone deacetylase 1): TTD
- HDAC10 (histone deacetylase 10): TTD
- HDAC2 (histone deacetylase 2): TTD
- HDAC3 (histone deacetylase 3): TTD
- HDAC4 (histone deacetylase 4): TTD
- HDAC6 (histone deacetylase 6): TTD
- HDAC7 (histone deacetylase 7): TTD
- HDAC8 (histone deacetylase 8): TTD
